Disease: Tonic-Clonic Epilepsy
Species: Homo sapiens
Database: DisGeNET, all sources
UMLS: C0014549
Class: Disease or Syndrome

Score 0.3 or more (10):
BCHE, BDNF, CYP2D6, HBEGF, FGF2, NGF, NTF3, OXT, POMC, NES

Score 0.1 to 0.3 (4):
- KCNJ10 (potassium inwardly rectifying channel subfamily J member 10)
- LGI1 (leucine rich glioma inactivated 1)
- SNAP25 (synaptosome associated protein 25)
- SNAP25-AS1 (SNAP25 antisense RNA 1)

Score below 0.1, mostly text-mined (5):
CSTB, SCN1A, SYN1, NR1H2, EFHC1
